# MESP1 (mesoderm posterior bHLH transcription factor 1)

Organism: Homo sapiens
Source: ChEA3 tissue library, pancreas
Content: genes co-expressed with the factor in samples of this tissue

Co-expressed genes (300):
SMIM1, C15orf61, FIMP1, RPL13, SYCE1L, MSRB2, NRL, C10orf143, ASCL2, RNASEK-C17orf49, RP11-290O12.1, RPL13P6, NOC2LP1, SVBP, PRR13P5, LYSMD2, SERP2, RPL21P132, RP5-1106E3.1, UQCC6, CHRNE, FDX1, DUT, NR1I3, C1orf53,
MRLN, ANTKMT, TOMM20L, CHURC1-FNTB, COMMD6, AC007906.1, RPL3P13, RP11-435I10.4, NDUFS5P2, RP11-465N4.2, CTD-2014B16.2, DUSP23, KB-1582A10.1, RPSAP48, RP11-360O19.5, RP5-837I24.5, RPL21P50, RP11-401E9.3, GATC, RPL13P, CTD-2182N23.1, RP11-87C12.2, RP11-254G11.1, BOLA2, AC136612.1,
RP11-691N7.6, TMEM223, RP11-231P20.2, CTD-2014N11.1, B3GNT4, BMS1P9, VDAC1P4, DYNLRB2, RPL13AP, RPL34P1, C1orf122, PNLIPP1, NOTO, RP5-1068B5.1, CDIPTOSP, RPL21P23, SLC5A2, PIERCE2, RIIAD1, OR7E47P, RP11-165H4.2, GGACT, FTLP10, RPL17P49, EBPL,
AP000797.2, BMS1P15, RP11-333A23.2, RPL32P29, WASHC2EP, RPS27P25, AQP11, RPL12P26, RPL36A-HNRNPH2, RP11-5O23.1, RP11-1099M24.7, ELOCP31, BLOC1S1, USP9YP3, FAM227B, RP11-368N21.1, RP11-81A22.5, RP5-1118D24.2, RP11-468E2.2, SFTPD, NDUFC2, COX5A, C16orf95, RP11-234N17.1, CTD-2086L14.1,
POTEM, RP11-390M11.1, RP11-439A17.5, TVP23BP1, RP11-151H2.3, LRRC69, AL354828.1, FAM167B, RP11-793K1.1, ATP5MG, RP11-983G14.3, RP11-730A19.7, ACYP1, RP11-570G20.1, RP11-624L12.1, TMEM53, RPL12P8, CCDC28B, CATSPERH, RPL29P28, RPLP1P13, RPS12P2, EIF4A1P3, RP11-359H3.1, DNAJC17,
RP11-306I1.1, AC013267.1, ST20, CFAP68, RP11-366I13.3, PIGBOS1, BEST1, RP11-1042B17.2, AC245100.1, RP1-140K8.2, RBMY2FP, RP11-310N16.1, RPL13P2, PTPMT1, RPL23AP16, GUCA2B, AC007389.2, RP11-429A20.2, FTH1P10, AKR7A2, SPRYD7, RPL17P40, RPS15AP40, SNX22, RBMX2P3,
CISD1, RP11-347H15.5, GAPDHP72, RP11-7F17.1, TMEM79, CKLF-CMTM1, BGLAP, HSPE1P1, BORCS5, OR7E43P, RP11-591L14.1, RPL12P33, RP11-195C7.2, NDUFB10, NUDT7, XXBAC-BCX105G6.12, ZMYND12, NACAP7, NENF, CIAO2B, RPL23AP8, RPS2P52, C16orf86, RPL11P5, BOLA1,
HYPK, PTS, RPL5P8, RP11-452G18.2, SCGB1D2, RP11-597K23.1, RP11-389O22.5, RP11-108B14.4, RP11-227H15.7, COA8, MTHFS, RPL34P23, RP11-448G4.2, RP4-575N6.2, TAT, RPL27AP, RPSAP27, TRMT112, RP11-277B15.1, AC104634.3, MGST3, RP4-612B18.1, ETFRF1, MED19, NDUFC2-KCTD14,
STK33P1, RP11-266L9.4, UQCC3, TMEM258, RNASEH2C, RPS15AP17, RP5-1136G2.1, GRPEL2P2, RPL13AP3, TSGA13, RPL17P45, SLIRP-OT1, RPS2P24, CTD-2574D22.6, USP9YP4, BCL2L10, P2RX5-TAX1BP3, RPL21P112, COX16, RP11-119H12.1, COX4I1P1, ZNF771, RP4-612C19.1, RP11-244J10.1, HDDC3,
RP11-2G17.1, GPR12, SAP18, RP1-228H13.2, TMEM134, COX8C, DORIP1, MGMT, AP002381.2, RFESDP1, RP11-203F10.6, RP11-58A11.2, RP11-115M14.1, RP1-144C9.2, RPS15AP24, SAA3P, AP000797.1, TM2D1, RP11-466F5.6, H2AJ, FAM161B, RP11-820K3.2, RPL21P116, RPL13AP2, RP11-140L24.3,
RP11-217O12.1, RP11-587D21.1, AL928654.7, RPL36AL, RP11-16L9.1, FHP1, RP11-864I4.1, CTD-2287O16.1, MISFA, RP11-67P15.1, ABCA17P, RPL12P6, AC017079.4, RP11-97O12.3, RP1-303A1.1, TMEM35B, CTD-2410N18.1, PSTK, SCT, RNLS, PDCD6IPP2, YPEL5P2, RP11-214K3.25, MED28P8, HPCA,
NACAP5, NSMCE3, MRPS21P1, RP11-270L13.1, C1orf50, TRAPPC4, RP11-69M1.4, RPL18AP8, RPL5P15, GTF3AP6, RP13-824C8.2, AC241585.1, RPS23P6, RPS7P2, H2AC25, SAT2, NUDT14, RP11-8J23.1, RP11-692M12.5, RPL12P32, LCMT1, CNPY2, ISCA2, RPS24P16, RPS26P56
